Organism: Homo sapiens
Source: miEAA, miRPathDB GO Biological process mature

microRNAs (103):
hsa-let-7b-3p, hsa-let-7f-1-3p, hsa-miR-1-3p, hsa-miR-101-3p, hsa-miR-1181, hsa-miR-1207-5p, hsa-miR-124-3p, hsa-miR-125a-5p, hsa-miR-125b-5p, hsa-miR-126-3p, hsa-miR-128-1-5p, hsa-miR-128-3p, hsa-miR-130a-3p, hsa-miR-130b-3p, hsa-miR-133b, hsa-miR-135a-5p, hsa-miR-135b-5p, hsa-miR-138-5p, hsa-miR-139-5p, hsa-miR-140-5p, hsa-miR-141-3p, hsa-miR-143-3p, hsa-miR-144-5p, hsa-miR-145-5p, hsa-miR-146a-5p,
hsa-miR-1471, hsa-miR-148a-3p, hsa-miR-148b-3p, hsa-miR-152-3p, hsa-miR-153-3p, hsa-miR-155-5p, hsa-miR-15a-5p, hsa-miR-15b-5p, hsa-miR-181a-5p, hsa-miR-182-5p, hsa-miR-184, hsa-miR-185-5p, hsa-miR-18a-5p, hsa-miR-195-5p, hsa-miR-196b-5p, hsa-miR-199a-3p, hsa-miR-199a-5p, hsa-miR-199b-5p, hsa-miR-19a-3p, hsa-miR-19b-3p, hsa-miR-200a-3p, hsa-miR-200b-3p, hsa-miR-200c-3p, hsa-miR-203a-3p, hsa-miR-204-5p,
hsa-miR-205-5p, hsa-miR-206, hsa-miR-21-5p, hsa-miR-214-3p, hsa-miR-218-5p, hsa-miR-219a-5p, hsa-miR-22-3p, hsa-miR-221-3p, hsa-miR-223-3p, hsa-miR-224-5p, hsa-miR-27a-3p, hsa-miR-27b-3p, hsa-miR-29a-3p, hsa-miR-29b-3p, hsa-miR-29c-3p, hsa-miR-30c-5p, hsa-miR-31-5p, hsa-miR-3175, hsa-miR-335-5p, hsa-miR-339-3p, hsa-miR-34a-3p, hsa-miR-34a-5p, hsa-miR-34c-5p, hsa-miR-376c-3p, hsa-miR-378a-3p,
hsa-miR-410-3p, hsa-miR-422a, hsa-miR-429, hsa-miR-4447, hsa-miR-4467, hsa-miR-4472, hsa-miR-449a, hsa-miR-451a, hsa-miR-452-5p, hsa-miR-4763-3p, hsa-miR-486-3p, hsa-miR-491-5p, hsa-miR-494-3p, hsa-miR-497-5p, hsa-miR-5003-5p, hsa-miR-543, hsa-miR-574-3p, hsa-miR-6132, hsa-miR-625-5p, hsa-miR-663a, hsa-miR-6716-3p, hsa-miR-6740-5p, hsa-miR-6826-5p, hsa-miR-6836-5p, hsa-miR-744-5p,
hsa-miR-9-5p, hsa-miR-92a-2-5p, hsa-miR-98-3p

microRNA set: tissue development
